Benign eccrine spiradenoma
Homo sapiens, Enrichr library Rare Diseases AutoRIF Gene Lists

Set type: genes associated with a disease
Resource: https://amp.pharm.mssm.edu/geneshot/

Genes (15):
ACCS, AGA, APOD, CD34, CEACAM5, CKAP4, COIL, KIT, KRT15, MYB, NES, PDPN, PIP, SOX10, STRADA
